Cppapap
Caenorhabditis elegans, Alliance of Genome Resources curated wild-type expression

Embryonic cell of pedigree Cppapap.

Identifier: WBbt:0005864
Parent terms: is a body wall muscle cell from C lineage; is a embryonic cell; is a DLR muscle

Genes expressed here (2):
- hlh-1 (Myoblast determination protein 1 homolog): (Nematoda Life Stage, RNA in situ) PMID:7607073; (Nematoda Life Stage, immunohistochemistry) PMID:2175254
- pha-1 (F-box domain-containing protein;FTH domain-containing protein): (Nematoda Life Stage, in situ reporter) PMID:7607088
